# Gm13075

Organism: Mus musculus
Source: miEAA, NPInter mature

microRNAs (3):
- mmu-miR-22-3p
- mmu-miR-324-5p
- mmu-miR-503-5p
